peptide metabolic process
Arabidopsis thaliana, Gene Ontology annotations

The chemical reactions and pathways involving peptides, compounds of two or more amino acids where the alpha carboxyl group of one is bound to the alpha amino group of another.

Identifier: GO:0006518
Synonyms: peptide metabolism
Parent terms: is a metabolic process
Child terms with annotated genes: peptide modification (3); peptide biosynthetic process (4); peptide catabolic process (3)
Aspect: biological process
Evidence codes: IBA biological aspect of ancestor

Genes annotated directly (1):
- SOL1: involved in, IBA

Further genes annotated to more specific terms (10):
- GSH2 (glutathione synthetase 2)
- APM1 (aminopeptidase M1)
- GCL2 (GCR2-like 2)
- GCL1 (GCR2-like 1)
- AT3G57470 (Insulinase (Peptidase family M16) family protein)
- AT5G35930 (AMP-dependent synthetase and ligase family protein)
- GSH1 (glutamate-cysteine ligase)
- AT3G08740 (elongation factor P (EF-P) family protein)
- GPCR (G protein coupled receptor)
- AT2G41790 (Insulinase (Peptidase family M16) family protein)
